Organism: Drosophila melanogaster
Source: FlyBase phenotype annotations (phenotypic class, or the anatomical structure affected)

Genes whose perturbation gives this phenotype (1):
- OtopLa (Otopetrin-like a): OtopLa<lexA1> PMID:34911758

Phenotype: L-type sensillum L7
Posteriormost of the relatively laterally-located L-type labellar taste bristles (Hiroi et al., 2002).
Identifier: FBbt:00100075
Parent terms: is a large labellar taste bristle
